Organism: Homo sapiens
Source: Enrichr library Rare Diseases GeneRIF Gene Lists
Set type: genes associated with a disease
Resource: https://www.ncbi.nlm.nih.gov/gene/about-generif

Genes (129):
- IL1B (interleukin 1 beta)
- CCND1 (cyclin D1)
- NRG1 (neuregulin 1)
- MUTYH (mutY DNA glycosylase)
- MAPK8 (mitogen-activated protein kinase 8)
- RAC1 (Rac family small GTPase 1)
- NF1 (neurofibromin 1)
- ZNF350 (zinc finger protein 350)
- AVPR2 (arginine vasopressin receptor 2)
- SCNN1B (sodium channel epithelial 1 subunit beta)
- AKT1 (AKT serine/threonine kinase 1)
- CDKN1A (cyclin dependent kinase inhibitor 1A)
- XRCC3 (X-ray repair cross complementing 3)
- CDKN1B (cyclin dependent kinase inhibitor 1B)
- SDHD (succinate dehydrogenase complex subunit D)
- RASSF1 (Ras association domain family member 1)
- IL6 (interleukin 6)
- VHL (von Hippel-Lindau tumor suppressor)
- CUL4A (cullin 4A)
- CASP8 (caspase 8)
- MDM2 (MDM2 proto-oncogene)
- NGFR (nerve growth factor receptor)
- CCNH (cyclin H)
- LZTR1 (leucine zipper like post translational regulator 1)
- TNF (tumor necrosis factor)
- NF2 (NF2, moesin-ezrin-radixin like (MERLIN) tumor suppressor)
- PRNP (prion protein (Kanno blood group))
- GSTP1 (glutathione S-transferase pi 1)
- SCNN1A (sodium channel epithelial 1 subunit alpha)
- PTEN (phosphatase and tensin homolog)
- CHEK1 (checkpoint kinase 1)
- PARP1 (poly(ADP-ribose) polymerase 1)
- OGG1 (8-oxoguanine DNA glycosylase)
- CAV1 (caveolin 1)
- RAD51 (RAD51 recombinase)
- CD44 (CD44 molecule (IN blood group))
- RAD23B (RAD23 nucleotide excision repair protein B)
- LIG1 (DNA ligase 1)
- LIG4 (DNA ligase 4)
- CD274 (CD274 molecule)
- PTGS2 (prostaglandin-endoperoxide synthase 2)
- KRAS (KRas proto-oncogene, GTPase)
- WWTR1 (WW domain containing transcription regulator 1)
- GNAQ (G protein subunit alpha q)
- YAP1 (Yes1 associated transcriptional regulator)
- MSH2 (mutS homolog 2)
- EIF4G1 (eukaryotic translation initiation factor 4 gamma 1)
- BICRA (BRD4 interacting chromatin remodeling complex associated protein)
- SOD2 (superoxide dismutase 2)
- MIR1-1 (microRNA 1-1)
- CYP1B1 (cytochrome P450 family 1 subfamily B member 1)
- SMARCB1 (SWI/SNF related BAF chromatin remodeling complex subunit B1)
- MN1 (MN1 proto-oncogene, transcriptional regulator)
- CDKN2A (cyclin dependent kinase inhibitor 2A)
- MET (MET proto-oncogene, receptor tyrosine kinase)
- ALAD (aminolevulinate dehydratase)
- KIT (KIT proto-oncogene, receptor tyrosine kinase)
- GSTT1 (glutathione S-transferase theta 1)
- EGFR (epidermal growth factor receptor)
- PDGFRA (platelet derived growth factor receptor alpha)
- POLB (DNA polymerase beta)
- SOX10 (SRY-box transcription factor 10)
- ERCC4 (ERCC excision repair 4, endonuclease catalytic subunit)
- TP53 (tumor protein p53)
- AQP4 (aquaporin 4)
- STAT3 (signal transducer and activator of transcription 3)
- LATS2 (large tumor suppressor kinase 2)
- CYP1A1 (cytochrome P450 family 1 subfamily A member 1)
- AQP1 (aquaporin 1 (Colton blood group))
- BDNF (brain derived neurotrophic factor)
- PCNA (proliferating cell nuclear antigen)
- AVP (arginine vasopressin)
- RB1 (RB transcriptional corepressor 1)
- XPC (XPC complex subunit, DNA damage recognition and repair factor)
- ERBB2 (erb-b2 receptor tyrosine kinase 2)
- TGFB1 (transforming growth factor beta 1)
- XRCC2 (X-ray repair cross complementing 2)
- MIR185 (microRNA 185)
- MIR1-2 (microRNA 1-2)
- MIR152 (microRNA 152)
- ERCC2 (ERCC excision repair 2, TFIIH core complex helicase subunit)
- RPSA (ribosomal protein SA)
- ERCC5 (ERCC excision repair 5, endonuclease)
- RBX1 (ring-box 1)
- SMARCE1 (SWI/SNF related BAF chromatin remodeling complex subunit E1)
- IGFBP3 (insulin like growth factor binding protein 3)
- THBD (thrombomodulin)
- BRIP1 (BRCA1 interacting DNA helicase 1)
- DCAF1 (DDB1 and CUL4 associated factor 1)
- DDB1 (damage specific DNA binding protein 1)
- ESR1 (estrogen receptor 1)
- MIB1 (MIB E3 ubiquitin protein ligase 1)
- NBN (nibrin)
- CHEK2 (checkpoint kinase 2)
- SULT1A1 (sulfotransferase family 1A member 1)
- DNMT1 (DNA methyltransferase 1)
- TRPV4 (transient receptor potential cation channel subfamily V member 4)
- MIR21 (microRNA 21)
- SOD3 (superoxide dismutase 3)
- NQO1 (NAD(P)H quinone dehydrogenase 1)
- MGMT (O-6-methylguanine-DNA methyltransferase)
- XRCC4 (X-ray repair cross complementing 4)
- SEMA3F (semaphorin 3F)
- RAD52 (RAD52 DNA repair protein)
- MKI67 (marker of proliferation Ki-67)
- CYP2E1 (cytochrome P450 family 2 subfamily E member 1)
- EPHX1 (epoxide hydrolase 1)
- PIK3CA (phosphatidylinositol-4,5-bisphosphate 3-kinase catalytic subunit alpha)
- HGS (hepatocyte growth factor-regulated tyrosine kinase substrate)
- KSR1 (kinase suppressor of ras 1)
- S100B (S100 calcium binding protein B)
- EIF4A3 (eukaryotic translation initiation factor 4A3)
- GSTM3 (glutathione S-transferase mu 3)
- ABCA2 (ATP binding cassette subfamily A member 2)
- AREG (amphiregulin)
- GSTM1 (glutathione S-transferase mu 1)
- APEX1 (apurinic/apyrimidinic endodeoxyribonuclease 1)
- BRAF (B-Raf proto-oncogene, serine/threonine kinase)
- XRCC1 (X-ray repair cross complementing 1)
- VEGFA (vascular endothelial growth factor A)
- SCNN1G (sodium channel epithelial 1 subunit gamma)
- EIF4E (eukaryotic translation initiation factor 4E)
- SPP1 (secreted phosphoprotein 1)
- PTPRJ (protein tyrosine phosphatase receptor type J)
- LATS1 (large tumor suppressor kinase 1)
- IGF1 (insulin like growth factor 1)
- CAT (catalase)
- AQP6 (aquaporin 6)
- CYP19A1 (cytochrome P450 family 19 subfamily A member 1)

Gene list: Acoustic neuroma
